# neurodevelopmental disorder with microcephaly, ataxia, and seizures

Organism: Homo sapiens
Source: GenCC gene-disease validity submissions

Genes (1):
- SARS1 (seryl-tRNA synthetase 1): limited (autosomal recessive, ClinGen) PMID:28236339 PMID:34570399; moderate (autosomal recessive, G2P) PMID:28236339 PMID:34570399

Identifier: MONDO:0060577
